SUDHL8
Homo sapiens, Harmonizome dataset DepMap CRISPR Gene Dependency

cell line derived from haematopoietic_and_lymphoid_tissue (Cancer Cell Line Encyclopedia)

Link: https://depmap.org/portal/cell_line/ACH-000656
Set type: cell line
Association: gene-cell line associations by sensitivity of cell line to gene knockdown
Measurement: relative cell proliferation

Genes (1448):
EBP, TMEM192, FANCB, MDFI, CNPY1, LYN, CYP51A1, RPEL1, CMC2, STX19, PRPH2, SASH3, ACSS3, MCOLN1, PPP2R5D, RTL6, TMEM222, HPR, FUT8, GPCPD1, SC5D, ITGB1BP1, IFT81, PRMT9, PTK7,
SFXN1, C1GALT1, LCLAT1, PRICKLE4, KRT6B, CD79A, TCL1A, KCTD3, PTEN, PTPN7, SNPH, KRTAP20-2, LPIN1, BTN2A1, ABCC5, CYSTM1, MSMO1, EXOC6, NQO1, OXCT2, SLC29A1, FANCD2OS, PSG3, MVP, KCNQ5,
CIRBP, OPN1SW, GSS, BEX1, RNASEH2B, SLC30A1, PDZD8, ID3, AP5S1, BLOC1S2, GCLM, NSD2, CD81, SLC61A1, COMMD4, MOGAT1, IRF7, NBEAL2, KCNK16, HACD2, TSHZ1, SYK, NDRG3, SERPINA11, SDCBP2,
CCNYL1, CYREN, SPG11, CD300LF, B4GALT4, CYP39A1, SEC14L1, LRFN2, DRAM1, ME2, SDF4, HAT1, CTBP1, DEPDC1B, AP5Z1, SYNJ1, C3orf52, PLCH2, PCGF3, TRIM13, PPOX, ELF1, CTSS, CTDSP1, SCLY,
DDX19B, ASB10, ZCWPW1, TCF15, CD79B, APOA4, SLC7A11, SIAE, TRERF1, PRSS36, TMEM175, SAMD9L, IGIP, CCDC32, KRT75, PBX3, PHF13, CTSB, SLC19A1, CYB561A3, FOXO1, ZNF416, APPBP2, KRTAP19-2, PRDX6,
KIF6, TRIM31, PCDHB12, LSS, BCL7B, EPHB2, TGIF2, USHBP1, RAB31, SCARB1, CD19, BAZ2B, SNX27, RGS10, PEX39, KLF12, TSEN15, JPH2, ADH6, ZNF585A, HORMAD1, MEF2D, ZNF550, PRCD, ZNF502,
FBXW8, GCLC, PCDHB10, RHOH, NSDHL, TMEM109, DCLRE1A, ATP11A, DOCK2, WNT5B, NACC2, SLC52A2, SAV1, CDSN, KRTAP3-2, PTPN21, STK31, EFCAB9, DLAT, RAMP1, FXYD7, INSRR, C1orf216, TNS1, SERPINB3,
DDO, PPP6R1, ATP8B2, KRTAP27-1, MTA1, LDLRAP1, TAAR5, ATP11C, KLC4, RSF1, TENM3, MFSD12, HSD3B7, DENND4A, IPMK, TCF3, TMEM51, KRTAP19-7, PSG8, AEN, KCNG2, REXO1, ZNF318, GLP1R, NUTM2G,
SNX8, OPRM1, RHOXF1, SELENOI, DYNAP, ACKR3, NRXN3, DEFB1, ZNF552, SLC38A1, CLIC3, TGM1, NADK, DCST1, WDR20, PIEZO1, RHBDL2, NT5C1A, PRM1, ASPNAT, ARHGEF15, PHYHIP, RAB2B, CPN1, ARSF,
OXNAD1, ERCC1, ZNF439, MLNR, PTPN6, INA, CNTNAP5, MYL11, TMEM147, MAFK, DOCK8, GP2, RAB11FIP4, CDCA7, GPR157, PAX5, RALGDS, AP5B1, GRAMD2A, HORMAD2, THSD4, CEP44, TMEM131, CEP128, H3C6,
PEDS1, FANCC, AP2A1, PCP4L1, NCKAP1L, ZNF563, TPCN1, ASIP, ATG5, GNPTAB, SEL1L, RO60, CUEDC1, PDIA6, CCDC47, IL20RA, NUP210, STYXL2, CLK3, GTF2H5, ZDHHC14, WDR81, MAN1B1, PRX, FLVCR1,
VWF, IFT27, ATXN2L, FGF5, CNOT4, IGF2R, BSG, UBR2, MIER2, CCM2, ATP8A2, PIK3R1, FBXL13, LALBA, TPTE2, MNT, PHOSPHO1, DPYSL4, MTMR12, FAM204A, APOL1, GLMP, ZFAT, NEK8, CDH17,
CAMK2B, PLA2G3, TUT4, ACMSD, KDM1A, ZNF84, PDCD10, FARP2, EBF1, RPH3AL, SLFN5, SREBF2, MTHFD2, TPD52L2, EDRF1, USP49, SLC35C1, STRADA, LAMP1, RELL2, KRTAP13-3, ZNF627, HDAC10, METTL24, TEKT3,
CRELD1, IL34, METAP1D, ABHD4, SKOR1, AOC1, SFRP4, HTR1D, CST4, MPI, LMBR1, ANGPTL5, FAM9C, DUS3L, EMD, CRISP1, ZNF564, UPF3A, B3GNT1, TSPO2, TMEM259, PYCR1, PIM2, ATAD3A, WDR37,
TTBK1, LRRC70, CDK13, SLC25A20, PRKN, CD48, CWF19L1, PBDC1, MICU3, LRP8, ADARB2, C6orf132, KCTD5, COX16, CNP, C3orf70, PCYT2, CYP17A1, ESRRG, UNC45B, UBL3, CNNM1, CACNA1E, FEM1A, ARHGAP45,
TXNIP, NRXN2, PIAS3, IRAK2, CLCN6, CCNF, UNCX, FANCG, PEX7, ANKH, GCGR, GABRG3, PIK3CD, LGR5, ADAMTSL4, CSK, MARK4, CARMIL3, TRAM1L1, UTRN, SAYSD1, NCLN, TMEM252, CERCAM, MSH5,
STK32C, ATP1B2, UROS, TMEM179, RIPPLY3, IL17RE, EFEMP2, SLC37A1, GPR52, UGT8, TNPO2, PELI1, KLRC2, MAN1A1, CUL7, SNX25, ADAM21, ADGRG7, ANXA2, AZIN1, SYT10, SH3GL1, CHRNB3, GRIN3B, FAM76A,
C4orf17, RCBTB1, THAP9, ENPP3, HMGN4, CLPTM1, ABCA3, RASAL1, B3GALT2, IFFO2, PPP1R13B, FANCA, GPR65, ADNP, DMRTC2, ZNF507, ADCY4, CA2, KLHL38, PDHX, ORC2, CDK10, CAMK2N1, GNB4, SGSH,
CLEC4C, FANCE, AANAT, ENOSF1, UQCC5, TAF3, AREG, ARID1B, ZNF250, MAPKBP1, PFN3, GNMT, ERCC4, GCM1, PANK4, CCL3, SFTPA2, CMTR2, SPINK4, RER1, CHADL, MELTF, AP1AR, SRM, MYO5C,
APC2, ACP2, IRF4, CNPPD1, LCE6A, WASHC4, HDAC9, SLC7A3, LRAT, S100A4, SLC23A1, RNF208, N4BP2L1, TYROBP, TSPO, FANCL, DVL2, CDRT15, SP3, SP2, ARL8B, LRPAP1, UBE2T, THEMIS, GPSM2,
CMTM7, KRTAP5-5, SLC25A19, M6PR, BICRAL, ELMO1, SLC17A5, TRIM41, PACSIN1, NUDT2, TRIM58, NCDN, LYZL6, AKT2, CHRNA3, KDM3B, SELPLG, APOO, PCDHA4, TRAFD1, ANKRD35, GLS, EFEMP1, BOK, CD164,
SLC11A2, ELF2, TEX2, INCA1, LMNTD2, ANO6, NMI, CLCN2, BRD3, SRGAP1, AZGP1, LYSET, NUB1, KCTD4, TNFRSF13B, GJA10, GREB1, DNAAF5, MST1R, SLC35A4, TM6SF2, PWWP3A, BRIP1, CNOT12, NFX1,
GOT1, FDFT1, APEX2, RIMKLA, RAD50, ELOVL6, AGTR1, ADIPOR2, NRM, KANK4, CILP2, ANKFN1, PRKCH, STAU1, RPS6KB1, MFN1, MBD2, FOXK2, LORICRIN, CYP4V2, SLC34A1, NAT16, MYLK3, NKG7, FANCD2,
CSAD, RIT1, ASTE1, FITM1, IRAG2, KIDINS220, EFR3B, NR1D1, ADAMTS17, RMC1, AVIL, IGFBPL1, XPR1, WBP4, CNNM2, SH3BGRL3, CD69, SCGB3A1, PQBP1, VPS26A, GOSR1, MAP6D1, TBX21, CTDSPL2, CEP120,
SLC25A47, OSBPL2, C1QL4, ARL4A, SORCS2, TESC, RIPK3, BHLHE22, GPRIN3, AICDA, GEM, UCKL1, AGPAT2, RAB35, PON3, H2BC17, ZNF860, RNF213, OLFM4, FH, C6orf120, SMCO4, GNPAT, CA6, LRCH3,
SPINK6, TFEB, ZNF277, TRPV1, SERPINE1, NEK1, PIBF1, KCNK17, GSTA5, DNAH10, LRRC8A, GDI1, ADAP2, NHSL1, VSIG10, OSBPL7, KRT40, JUP, PPT1, NFAM1, CST6, SND1, MMD, DGKD, DNASE1L2,
VENTX, ATP2B1, RNF181, CCDC27, ITPRIP, SLC1A5, TMEM184A, ACKR4, CFAP410, GPBAR1, C10orf88, ATG4B, BEND2, ARL15, MYL12A, GNB5, SLC16A1, UTS2R, PDE2A, COL14A1, CYBC1, PARP3, CPZ, MBOAT2, FAM174C,
SLC27A5, H4C6, CA9, MICALL2, LIPT2, ISLR, CDR2L, CHCHD10, LAX1, BARHL1, RFWD3, VPS39, MTF1, MLLT3, RASL10B, ARHGAP39, ARHGEF38, TTC7A, LVRN, ZNF747, SS18L1, FAHD2B, DPH7, GPR34, CHL1,
MTSS2, CIMIP6, CXCL2, TIFA, STK11, CTSA, CEP152, CHRNB1, ZNF668, VCF2, IGSF21, PGP, A4GALT, PRKCB, OARD1, MT1F, S100A14, PRIMA1, MTHFD1L, SLX4, OTOP2, PRELP, SERPING1, PDGFA, MIGA2,
LMTK2, LEFTY1, TDRD1, HOMER2, RUNX1, PLAG1, DHRS1, NCOR1, DCUN1D5, HEY2, IL3, ELL2, GEN1, DGKQ, APOBEC2, ATP6V1C2, ZBTB8A, EXOG, FANCF, SLC25A17, NHERF4, FANCI, CPOX, ATP13A5, FOXJ3,
HCCS, ITPK1, MTA2, MDGA2, GALNT3, AASDHPPT, SV2A, PTPN18, LIPT1, MYB, HIBCH, EMC2, CHSY3, HCK, GIT1, ABCB11, H2AP, PKNOX2, LYG1, CYB5R4, FCHO1, SMAD6, EIF4H, PASK, KANK1,
HSD17B2, ABHD18, IKBKE, KRT14, ROM1, PINLYP, MUCL1, RNF2, ACTL10, CNOT10, CRHR1, FAAP100, IL17RB, WDR59, RPS6KA1, KRTAP1-1, SFXN4, ZNF625, SLC38A10, ALOX12, GNPNAT1, AK2, PPCDC, DCPS, RGS11,
KATNA1, KASH5, FN3K, HIF1AN, FAM161A, TMPRSS13, CEP104, TREML4, CHD9, POU6F1, HID1, DEPP1, SNCB, ABCC1, TRIR, KCNQ3, LTK, EMC8, ZNF200, EGLN1, EXOC3L4, PAIP2, ATG10, UBR3, NRSN2,
DLGAP3, VIPAS39, ELAVL1, PPCS, CASR, MTURN, DGAT2, MBNL1, THBD, FOXP1, NUFIP2, SEPHS1, CABP2, DRD4, TOMM20L, DAZAP1, XPNPEP2, DNAAF2, CDV3, CCDC144A, CITED2, GPRIN1, NIF3L1, PML, GALNT17,
CCDC134, C1QL3, MRTFA, INSIG1, CEP295, ALCAM, ABHD16B, SRCIN1, CNGA2, ZNF486, ACP1, GPR27, MC2R, ANKRD61, GPR108, NTAQ1, ARFGAP2, UNK, SSTR1, FAM81B, KRT3, PMM1, EIF3K, SLC25A51, RAB21,
FAR2, EIF4E2, S1PR4, GRHPR, CBFA2T3, TREML2, RASA3, SCO2, RPRM, FBXO11, GPRC5C, SP1, PLEKHN1, DLK2, EMCN, VSIG4, PTBP2, RBM15B, AOC2, OGFOD1, SLC25A1, GAPVD1, WDR13, LTB4R2, ADAP1,
BTBD2, TLCD5, TUB, CD53, CNOT11, GAA, DHX35, ANGPTL8, TMEM41A, ADAM12, FAM110A, GLA, ELANE, SPAG7, ZNF317, CAB39, LYPLA2, ARF6, CXCL6, DLG1, CPB2, PPP2R2B, C4orf51, RNASEH2A, HOXC8,
ZNF608, PTS, NIM1K, GZMK, PTPDC1, BATF2, NDRG1, UNC5A, NYX, CDK5RAP3, MMP23B, POGLUT1, PALB2, RBM5, ECHDC2, MUC4, FAM13C, TANK, SAAL1, PPP4R3B, TMEM198, LIG1, CCND3, PDK4, PIGY,
TMEM240, SLF2, CMC4, TMEM40, TMEM102, SUPT7L, FBXO17, KIAA0753, CYP4F2, KDSR, SAMD11, MGAT1, H3-4, MMP13, CALM2, DAAM2, MTM1, MATR3, PLSCR3, PNPLA7, S100A6, MYLK, ZNF366, PWWP3B, ZEB2,
IL17REL, ANKRD11, FOXE1, APLP2, MMP14, TAS2R31, MAF, TLR2, PEA15, PRMT2IP, AMN1, MACO1, IWS1, GABRA6, EXOC7, SBF1, OAS2, FLT3LG, H4C4, GIGYF2, MT4, SPTBN2, EMC6, L2HGDH, AGPAT1,
IRAK3, CHCHD3, CPNE8, CNTN4, SYT6, ODF1, NTM, SUMO1, CNGB3, LUC7L2, SLITRK3, TECTA, ANKFY1, HEPACAM, COMMD5, HINT1, TSGA13, DPH6, FAM124A, PRKD2, NME4, RTP2, WDR86, COMMD3, ANKRD6,
STON1, OTC, CRYM, RNF6, ALDH3A1, KRIT1, G6PD, LRIT1, ALX4, GIT2, PKD2, NCOA7, FRS2, NFU1, MTRR, LRP10, LRRC10B, HOMEZ, STEEP1, DPEP1, PLPPR1, MNX1, USP17L10, H4C13, RANBP10,
TRIM28, TMEM70, KRTAP13-4, ATP1B3, IBA57, ACTL7A, SDHA, PDZK1, HUS1B, PHF20, LPP, ARHGDIB, ZNF225, OPRL1, FRS3, DRD1, CS, RUSC1, HTR7, MRAS, TMEM151B, LMTK1, NSMCE4A, PLEKHM2, BMF,
CCN2, PAN2, SNX33, ZNF655, OTOS, CDK20, APOA2, ADGRL3, TMOD2, YIPF2, TADA2B, BACH2, ARHGAP35, SLC66A2, BRK1, LMTK3, ZNF142, PRRT4, ZNF415, IL1R2, TMEM278, VMA21, PPP2R2A, NCR2, TUBB1,
C1orf54, PI16, PNPLA2, CLCA2, GOLGB1, ZW10, ARHGAP33, TNFRSF11A, CHFR, CLN5, MATCAP2, ZNF665, APRT, SLC7A1, ZNF697, NANOGNB, CHKA, CD7, ZNF835, ARMC6, CDIN1, SLC6A1, ACY1, PROKR1, PARL,
LAGE3, EPHX4, RASSF7, H4C16, CCDC22, TCP10L, KLHDC9, DOLK, HDGF, TMPRSS6, DCDC2B, GCSH, KRT7, APOH, LZIC, GATAD1, NENF, SMAD9, USP25, CLMB, ZBTB21, NUP210L, C12orf71, GM2A, CXCR6,
OGA, SERPINH1, RDH8, EED, FRMD7, EPDR1, FAHD2A, TLX1, C11orf42, IFRD1, GNG4, PPIH, CYP2W1, NABP2, RNASEH2C, SLC23A3, COMMD6, GNRH2, MMGT1, NMNAT1, DCC, CPLX1, STOML2, ME3, C1QTNF7,
BET1, DLD, ENTPD8, MFRP, EPB41L4B, EFNB3, GPR152, PTDSS1, GLB1L3, PLEKHO2, FEZ2, BRICD5, SIRAL1, CHRM2, DEGS2, SUN1, DUSP6, OSR2, RNF186, PLEC, CZIB, FCGR2A, PROX1, ABHD11, ENO2,
DTX3L, KIF2B, PTRH1, PACS1, SREK1, LOXL3, RGCC, LAMTOR1, FOXK1, INF2, FTSJ1, PPP6R3, KCNAB2, KLRG1, ZBTB38, TEX29, PPP1R37, CYB5B, CDCA2, MED13, NOX3, ASTN1, CFAP276, GLS2, ZNF143,
KIF19, KCNIP2, TMEM117, GNRHR, KCNG4, CX3CL1, ANKRD13C, GPR31, RSPH9, WDR83OS, KCNA6, MEAK7, KCNK2, NPY5R, H2BC10, MZF1, IGSF9, RAD9B, COMMD8, SLC25A28, SLC25A32, CEPT1, TTC32, YIPF3, PRDX5,
DDX53, CTC1, RHOB, ZNF766, RMND1, TIMP1, PGRMC2, NUDT17, PPP6C, UQCC3, RABL2B, FANCM, DHX29, STRIP1, TMEM39B, FUCA2, TAF13, WDR4, DPH1, TSPAN16, SLC38A2, WASHC5, NEFH, XK, HEMK2,
CIMIP7, UBXN1, LRRC1, BGN, TSPAN13, NPY, SHE, CIRSR, NELL1, KRTAP9-9, GLT8D1, FCN1, PCDH8, C8G, KCNMB2, CLEC16A, TTC22, ACSL3, PIDD1, CYP4A22, FLOT2, ZNF683, GDF2, RET, COL8A1,
CCDC71L, MATN2, CDC14B, IFIT2, AP4M1, ABI1, ISCA1, NFE2L2, GRTP1, FIRRM, BMAL1, SOCS1, DIXDC1, ALAS1, CDC42SE1, LRRK1, XRCC1, NAIF1, PI4KB, ELMO3, DNAJC24, HSD11B1, MFAP2, NEUROG2, MTHFD1,
RND2, GPR137B, PITRM1, RPIA, BRMS1L, DHODH, ANKRD40, PRKG2, ARL6IP1, PLAGL1, TBCEL, PPME1, SLC7A5, TOGARAM1, CHRND, LIG4, MAP1LC3C, TEDC1, PIAS1, RNF40, FDX1, FAM162A, DPY19L2, ANKRD13A, ZC3H4,
MYO1E, SLC33A1, CCDC12, CREBL2, TAS2R60, SLC25A42, KCNE3, TP53BP1, ZHX2, RTKN, CA14, SYNCRIP, BCOR, AQP12B, BCL2L15, MGST3, BEST2, NR2F6, CDS2, DPH5, OSR1, LRSAM1, PIH1D1, RNASE1, CAVIN3,
APTX, GPR173, PAWR, KCNH7, COL8A2, EN2, SSH2, ELOF1, LARGE2, DIP2C, HSD17B1, UVSSA, EXPH5, MINDY1, NEURL1, FUBP1, GRIN1, COA3, DARS2, TUFM, SH3BP1, MCM9, NIPAL4, PARP4, IYD,
CLEC12A, TBL1XR1, NUDCD1, RCOR1, SMARCC1, TMEM200A, ZSCAN1, SLC1A4, HEATR3, PDSS1, PAQR7, CELF2, B4GALT7, ATP10B, H2AC7, CCDC85C, POT1, UBR1, ANKRD17, AQP7, NIPAL2, ATG3, MSLN, PHC2, SLC40A1,
HDAC11, ACTL6B, ALDH8A1, RASEF, SLC48A1, GLRX3, OTOG, AP3S1, AKAP1, ATIC, ARC, KLHL21, COQ3, LAMC1, WIPI2, VEZT, GABRD, CDH4, BRMS1, HTR2C, ENTREP3, LRRC73, AKR1E2
